Organism: Homo sapiens
Source: ChEA3 tissue library, brain
Content: genes co-expressed with the factor in samples of this tissue

Co-expressed genes (300):
MTCYBP1 SQSTM1P1 RP11-154D9.1 CDY6P SUN5 OR5AK2 SEMG2 OR6X1 RP11-140K17.2 RP11-324J13.3 FXNP1 SCGB1D4 AC005255.6 SPACA4 AC009947.5 AC012314.19 RP11-344L13.1 IGHV3-32 IGKV3D-7 KRTAP10-10 TMIGD1 MTCYBP31 TRBV21OR9-2 TRMT112P4 PRAMEF4
RP11-597A11.3 GML TRBV25-1 RP3-382I10.2 DUSP29 TRAV35 AC007274.2 RP5-1050K3.3 RP11-408I18.9 RP11-632K21.3 RP11-28B23.1 RP11-395N6.4 RP11-93O14.1 KB-1125A3.10 ACE3P MTND5P3 RP11-307N16.7 RP11-475D10.5 HSPA8P17 RP11-510P12.1 OR5AL2P RAB9AP5 SDHCP1 GU182351.6 AC004866.3
RBMY2BP CTC-461H2.2 COTL1P2 RP11-575G13.3 RP1-134O19.3 AC242988.1 RAB9AP2 KRTAP10-6 ARF1P3 RP11-666F17.2 AC104306.4 MARK3P3 AC009784.4 FAM90A5 RP11-234P3.2 OR4F15 RP11-395I6.1 RP11-1033H12.3 RP11-345I18.1 TREHP1 NMTRQ-TTG12-1 AL445183.1 RP11-69H7.4 AC142525.1 POU4F3
RANP9 AC062016.2 RP11-72I2.1 CTC-260E6.7 RNASE8 RP13-766D20.1 ARL2BPP5 AC062016.3 RP11-7G12.2 MCCD1P2 WASF1P1 RP11-747H7.1 CTD-2522B17.8 ZNF29P KRT19P4 OR4X2 ECEL1P3 RP11-52M17.1 MTCO2P29 NDUFS5P6 OR13Z1P OR5AO1P RP11-113A11.3 UGT1A12P OR56A7P
MTCO3P2 GKN3P RP11-505K1.1 RP11-535E8.2 OSBPL9P5 MTCO2P33 RP11-109N23.1 LL0XNC01-138C3.2 AC007064.29 AC104650.1 ASCL3 CEACAMP7 RP11-50B3.1 AC083855.5 AC226150.3 RP11-483M24.2 RP11-496B10.1 RP11-983G14.5 RARRES2P10 AC087762.1 RP11-410C4.2 AC006499.3 OR4A45P HLA-Z RP6-14C6.3
BAGE5 RP1-154J13.3 TOMM22P6 RP3-455E7.1 OR51P1P RP11-393K12.4 AC006499.7 OR10A6 RP11-161P17.2 CTD-2335O3.2 OR9I1 OR2R1P OR5G1P ZNRF2P3 RP11-731D1.3 ANKRD60 AC106901.1 DEFB113 RP11-472E5.3 RP1-125I3.4 RP11-65E10.1 AC009892.2 OR10U1P YWHAQP9 PHKG1P2
TAS2R60 RP11-487E1.2 OR10G7 RP11-72M10.2 RP1-107N3.2 TRBV6-9 BPIFB3 TAAR2 OR5K1 RP13-977E11.1 RP1-203C2.4 AC136352.1 RP11-170L9.1 OR51A7 TRAJ47 RPS17P17 IFNNP KRTAP4-4 FECHP1 RP11-338I24.1 SERPINA7P1 OR4C1P RP1-31B8.1 CICP10 OR4F8P
SSX11P CTD-2008O4.1 FAM47B AP000403.3 AC007557.5 RP11-1324A7.2 RP11-530I17.2 AC100821.1 RPL39P6 AC002127.2 UGT1A2P IGKV1OR9-1 OR52N5 OR5BQ1P MAGEA13P FTH1P9 AC074338.5 OR5T2 MTATP6P21 KRT17P3 AC006548.26 OR7E19P OR1E3 RP11-349G13.2 RP11-398A8.2
SERF1AP1 RP1-140K8.3 LARP1BP2 RP11-38O14.5 RP11-629O1.4 PPP1R26P5 RP11-169I9.2 GAPDHP53 EEF1A1P40 GTF2IP22 AL022345.11 RP11-580J4.1 OR4K13 IL6RP1 RP11-360A9.3 CYP4A44P IGHV3-16 RP11-191A15.1 CTC-788C1.2 RP11-25L5.2 CEACAMP4 OR9G3P OR4Q2 RPL12P49 AC006262.11
GS1-214D18.3 AC137527.2 OR10J7P RP11-72I18.1 CDY20P AC013467.1 RP11-476J6.1 TRAV31 OR9K2 BRK1P2 RP1-172I22.1 AC092384.1 RP11-1113L8.7 GARIN3P1 FCF1P9 RPL36P20 RP11-456A14.1 RP11-349F21.1 OR6C73P TRBV25OR9-2 RP11-227H4.1 RP13-146A14.1 POLR3KP2 OR4X7P SLC25A47P1
RP11-1217F2.18 AC006499.6 TAS2R62P CYP46A4P RP11-407N17.2 HMGN1P33 OR6C69P RP11-60C6.6 RP4-593A12.1 ALDH7A1P4 OR4A15 SERPINB8P1 OR10AG1 RPS14P7 WBP1LP5 GS1-54N10.1 RP11-368J21.4 CTD-2278B20.1 OR4A18P OR4A43P RP11-424E7.5 RP11-787P24.2 RP11-692E14.1 RP11-587P21.1 OR4D2
RARRES2P8 RP11-712C7.2 TRAJ56 LL22NC03-23C6.12 RP11-15E18.3 OR5B3 ZNF619P1 RP11-496I2.7 RP11-812E19.5 CYP2C60P RP11-19H6.1 RP11-170L3.2 RP1-81D8.4 RP11-347H15.6 MTND5P34 OR6K4P YWHAEP4 MTND6P14 AC010967.1 RP11-359H3.4 RP11-578F21.13 OR4A41P DNM1P24 RP11-402P6.2 TRBV6-6

Transcription factor: SEBOX (SEBOX homeobox)
